Gene set: negative regulation of jnk cascade
Species: Homo sapiens
Database: Harmonizome dataset GO Biological Process Annotations 2015
Description: Any process that stops, prevents, or reduces the frequency, rate or extent of signal transduction mediated by the JNK cascade. (Gene Ontology, GO_0046329)
Link: http://amigo.geneontology.org/amigo/term/GO:0046329
Set type: biological process

Genes (33):
- AIDA (axin interactor, dorsalization associated)
- AKT1 (AKT serine/threonine kinase 1)
- AMBP (alpha-1-microglobulin/bikunin precursor)
- DACT1 (dishevelled binding antagonist of beta catenin 1)
- DNAJA1 (DnaJ heat shock protein family (Hsp40) member A1)
- DUSP10 (dual specificity phosphatase 10)
- DUSP19 (dual specificity phosphatase 19)
- DUSP3 (dual specificity phosphatase 3)
- F2RL1 (F2R like trypsin receptor 1)
- FKTN (fukutin)
- GPS2 (G protein pathway suppressor 2)
- GSTP1 (glutathione S-transferase pi 1)
- HDAC3 (histone deacetylase 3)
- HIPK3 (homeodomain interacting protein kinase 3)
- ITCH (itchy E3 ubiquitin protein ligase)
- MAPK8IP1 (mitogen-activated protein kinase 8 interacting protein 1)
- MARVELD3 (MARVEL domain containing 3)
- MECOM (MDS1 and EVI1 complex locus)
- MEN1 (menin 1)
- NCOR1 (nuclear receptor corepressor 1)
- PAFAH1B1 (platelet activating factor acetylhydrolase 1b regulatory subunit 1)
- PDCD4 (programmed cell death 4)
- PER1 (period circadian regulator 1)
- PINK1 (PTEN induced kinase 1)
- PRKN (parkin RBR E3 ubiquitin protein ligase)
- SERPINB3 (serpin family B member 3)
- SFRP1 (secreted frizzled related protein 1)
- SFRP2 (secreted frizzled related protein 2)
- SFRP5 (secreted frizzled related protein 5)
- TAOK3 (TAO kinase 3)
- TP73 (tumor protein p73)
- ZMYND11 (zinc finger MYND-type containing 11)
- ZNF675 (zinc finger protein 675)
